Organism: Homo sapiens
Source: ChEA3 tissue library, urinary
Content: genes co-expressed with the factor in samples of this tissue

Co-expressed genes (300):
RP11-358L22.2, RP11-2J18.1, CELF1, XIAP, RPL12P44, C6orf163, RP11-617J18.1, NUCLEOLINP1, RP11-694O4.1, RP11-24B13.2, RP11-346I3.2, MTND6P18, PRSS37, ZSCAN4, RP11-8L18.2, LAMTOR3P2, AC005752.10, CBX3P3, CMB9-22P13.1, SCYL3, RP11-820K3.2, STAG3L3, WDR93, RP1-95L4.3, ARMC10,
STAG3L2, RP11-161H23.8, MRPL49P1, KCNG4, NTAN1P2, RP11-667M19.1, USP8, HIGD1C, VDAC1P4, RP4-814D15.2, EXPH5, ETFBKMT, NFATC2IP, AC008850.3, OR13I1P, LDHAL6A, KB-1980E6.2, TRIM13, MTND4P15, KCTD9P3, PIAS2, LRRC57, RPS19P3, MTFMT, SGK3,
USP9YP10, MOG, RP11-365F18.3, KLRC1, ATAD5, GUSBP3, RSKR, AC012454.4, RP13-210D15.8, RP11-435P24.2, HNRNPA1P3, CAPN12, CTD-2290C23.1, WIPF2, NEK5, RP11-83A24.1, FFAR4, KRT8P41, RP11-32P22.1, RP11-359M6.2, ZNG1C, IGSF6, PIGB, CATSPER2P1, AC008914.1,
RPSAP36, SAMD7, SYCP3, RP11-583F2.1, N4BP2L2, MAB21L3, RPS6KA5, MAP3K13, APOOL, BTBD7P1, CTD-2014N11.1, PCLAF, BASP1P1, INGX, ANKRD12, RPL32P3, FAM133B, RP1-292B18.1, LRCH3, HRH4, TEX56P, ZC3H8, SHOX, HEPACAM, RP11-1264N5.1,
RP11-665E10.1, ZNF397, EXOG, SPATA1, ARL17B, SLC16A7, FGFR1OP2, OR13D1, HYCC2, RNF115, UVSSA, CREBRF, GTF2IRD2, DMAC2L, CYP1A2, CTC-543D15.1, ZNF493, CRLF3, ZNF26, RP11-950K24.2, USP9YP3, NKTR, ABHD18, TRMT10B, RUFY3,
LINC03042, MLANA, DNAJB7, MOGAT3, RP11-290L7.5, TAS2R4, CWF19L2, FOXP1, AMER3, LIN52, MSI2, CTC-479C5.12, TAF9BP1, ZNF814, RP11-192H23.4, SLC24A5, RP1-190J20.2, RP11-762H8.2, RP11-10A14.8, ZNF451, CTD-2062F14.2, RP11-549L6.2, HOOK3, ZNG1E, C2CD3,
DYNLL1P2, RP11-644F5.10, AC009060.1, ZNF546, PLA2G12A, MTND5P22, SLC35A3, EPC1, C8orf44, ZNF121, APOBEC3D, CTD-2026D20.3, RP11-575G13.3, BBIP1, ZKSCAN1, SCAI, NDUFAB1P1, SCRG1, RPL23AP12, NAIP, GOSR1, PCNX4, RP11-457I16.4, RP11-99A14.1, AC091493.1,
PPM1K, BNIP3P28, MPHOSPH8, SFT2D2, GPALPP1, RP11-124L9.2, AC016712.1, RP11-98H4.1, MTND2P9, PCDHGA6, EFCAB5, RP11-331G2.6, SNTB2, AC141586.5, ARID1B, VPS53, IGHVII-20-3, ABI2, CDH7, CYP20A1, OR6K1P, TSHR, AL023875.1, APOOP1, ACER3,
CEP43, CEPT1, MAK, RP3-499B10.3, NCALD, POC1B, DPY19L1P1, BANF1P1, LRRTM2, CLHC1, RPL21P122, RUFY2, RP11-38O23.4, RP11-730A19.5, MTND1P3, RPL21P135, RP11-68I18.2, BAZ2B, CEP126, CTC-559E9.6, PCDHGA8, ZNF587, WDR45, S1PR2, C3orf62,
RP11-567O18.1, AC010150.1, MPV17L, AC016753.1, RP5-994D16.11, NPIPB4, INSYN2A, CEP41, CIBAR1P2, PLEKHA5, MBD5, AC084290.2, CNKSR3, CFLAR, GRK4, GK5, SDCCAG8, TMEM138, RP11-209M4.1, ZNF506, RPAIN, PCSK7, TOGARAM1, SPATA31A7, INPP5B,
NPHP3, ZNF835, KRTAP9-6, RP11-2I17.1, AP000347.2, SENP6, MTND5P26, FHIT, RP3-521E19.3, HYPK, TCF23, METTL8, RP11-15E18.5, WBP2NL, DNAJB14, UNGP1, KIN, HDIP1, ZNF562, ZNF568, OPRD1, FBXL18, ZFP14, RP11-90P5.1, MARVELD2,
RHD, GDAP2, ZNF665, RP11-462B18.1, ZNF396, SOX6, ZNF264, ZNF785, GFOD2, KMT5B, CTD-2521M24.4, SCAPER, SMYD4, AGBL2, AC074141.3, ZNF674, RP11-339B9.1, MAPDA, INTS6, PDP2, HLA-DQA1, PINLYP, ZNF8, ZNF844, SPATS2

Transcription factor: RHOXF2 (Rhox homeobox family member 2)
